RPA190
Saccharomyces cerevisiae, YeastEnrichr library PPI Hubs BioGRID 2018

Set type: interaction partners of the named gene

Genes (94):
- ASC1 (40S ribosomal protein RACK1 ASC1)
- ASF1 (nucleosome assembly factor ASF1)
- BUD27 (prefoldin-like protein)
- CBF5 (pseudouridine synthase CBF5)
- CCR4 (CCR4-NOT core exoribonuclease subunit CCR4)
- CDC14 (phosphoprotein phosphatase CDC14)
- CHK1 (serine/threonine protein kinase CHK1)
- CKA1 (casein kinase 2 catalytic subunit CKA1)
- CKA2 (casein kinase 2 catalytic subunit CKA2)
- CLB3 (B-type cyclin CLB3)
- DHH1 (DExD/H-box ATP-dependent RNA helicase DHH1)
- DOA1 (Doa1p)
- DSN1 (MIND complex subunit DSN1)
- ESP1 (separase)
- FMP48 (protein kinase FMP48)
- FPR3 (peptidylprolyl isomerase FPR3)
- GAR1 (H/ACA snoRNP pseudouridylase subunit GAR1)
- GLC7 (type 1 serine/threonine-protein phosphatase catalytic subunit GLC7)
- HHF1 (histone H4)
- HHF2 (histone H4)
- HHT1 (histone H3)
- HHT2 (histone H3)
- HRT1 (SCF ubiquitin ligase complex subunit HRT1)
- HSP104 (chaperone ATPase HSP104)
- HTA2 (histone H2A)
- IRC20 (E3 ubiquitin-protein ligase IRC20)
- ISW1 (chromatin-remodeling ATPase ISW1)
- LAS1 (rRNA-processing protein LAS1)
- LGE1 (Lge1p)
- MAK21 (RNA-binding ribosome biosynthesis protein MAK21)
- MMS22 (Mms22p)
- MUM2 (Mum2p)
- MYO1 (myosin 1)
- NAB2 (mRNA-binding protein NAB2)
- NET1 (Net1p)
- NMD2 (Nmd2p)
- NOP1 (rRNA methyltransferase NOP1)
- NOP58 (RNA-processing protein NOP58)
- NPA3 (GTPase NPA3)
- PAB1 (polyadenylate-binding protein)
- PMP1 (proteolipid ATPase)
- POL1 (DNA-directed DNA polymerase alpha catalytic subunit POL1)
- PRP43 (DEAH-box ATP-dependent RNA helicase PRP43)
- PSH1 (ubiquitin-protein ligase PSH1)
- PSR2 (putative phosphatase)
- PUF2 (Puf2p)
- PUF3 (mRNA-binding protein PUF3)
- RBS1 (Rbs1p)
- REB1 (DNA-binding protein REB1)
- RIX7 (putative AAA family ATPase RIX7)
- RPA12 (DNA-directed RNA polymerase I core subunit RPA12)
- RPA135 (DNA-directed RNA polymerase I core subunit RPA135)
- RPA14 (DNA-directed RNA polymerase I subunit RPA14)
- RPA190 (DNA-directed RNA polymerase I core subunit RPA190)
- RPA34 (DNA-directed RNA polymerase I subunit RPA34)
- RPA43 (DNA-directed RNA polymerase I subunit RPA43)
- RPA49 (DNA-directed RNA polymerase I subunit RPA49)
- RPB10 (DNA-directed RNA polymerase core subunit RPB10)
- RPB3 (DNA-directed RNA polymerase II core subunit RPB3)
- RPB5 (DNA-directed RNA polymerase core subunit RPB5)
- RPB8 (DNA-directed RNA polymerase core subunit RPB8)
- RPC10 (DNA-directed RNA polymerase core subunit RPC10)
- RPC19 (DNA-directed RNA polymerase core subunit RPC19)
- RPC40 (DNA-directed RNA polymerase core subunit RPC40)
- RPC82 (DNA-directed RNA polymerase III subunit C82)
- RPN1 (proteasome regulatory particle base subunit RPN1)
- RPN10 (proteasome regulatory particle base subunit RPN10)
- RPN11 (proteasome regulatory particle lid subunit RPN11)
- RPO26 (DNA-directed RNA polymerase core subunit RPO26)
- RPT5 (proteasome regulatory particle base subunit RPT5)
- RRN3 (rDNA-binding RNA polymerase I transcriptional factor)
- RRP5 (Rrp5p)
- SBP1 (Sbp1p)
- SGF29 (Sgf29p)
- SIR2 (NAD-dependent histone deacetylase SIR2)
- SMT3 (SUMO family protein SMT3)
- SMY1 (Smy1p)
- SPB4 (ATP-dependent RNA helicase SPB4)
- SPT5 (transcription elongation factor SPT5)
- SPT7 (SAGA histone acetyltransferase complex subunit SPT7)
- SSA2 (Hsp70 family chaperone SSA2)
- SSB1 (Hsp70 family ATPase SSB1)
- SSB2 (Hsp70 family ATPase SSB2)
- STH1 (RSC chromatin remodeling complex ATPase subunit STH1)
- THO2 (Tho2p)
- TOM1 (E3 ubiquitin-protein ligase TOM1)
- TRM112 (RNA methylation protein TRM112)
- TYE7 (Tye7p)
- UBP10 (ubiquitin-specific protease UBP10)
- UBP3 (mRNA-binding ubiquitin-specific protease UBP3)
- VAM6 (Vam6p)
- YCH1 (phosphatase YCH1)
- YKE2 (tubulin-binding prefolding complex subunit YKE2)
- YTA7 (chromatin segregase YTA7)
